Organism: Mus musculus
Source: Alliance of Genome Resources disease annotations
Evidence codes: IEA electronic annotation

Associated genes (1):
- Cldn10 (claudin 10): implicated via orthology, IEA based on CLDN10 (Hsa)

Disease: HELIX syndrome
A syndrome characterized by hypohidrosis, electrolyte imbalance, lacrimal gland dysfunction, ichthyosis, and xerostomia that has material basis in homozygous mutation in the CLDN10 gene on chromosome 13q32.
Identifier: DOID:0070746
Synonyms: HELIX; hypohidrosis, electrolyte imbalance, lacrimal gland dysfunction, ichthyosis, and xerostomia
Parent terms: is a autosomal recessive disease; is a trichothiodystrophy; is a syndrome; is a Water-Electrolyte Imbalance; is a Hyperhidrosis; is a Xerostomia
